# Oligodontia

Organism: Homo sapiens
Source: DisGeNET, curated associations
Class: Congenital Abnormality

Associated genes (12):
- EDA (ectodysplasin A): score 0.50; ORPHANET; 0 papers
- MSX1 (msh homeobox 1): score 0.50; ORPHANET; 0 papers
- PAX9 (paired box 9): score 0.50; ORPHANET; 0 papers
- AXIN2 (axin 2): score 0.50; ORPHANET; 0 papers
- WNT10A (Wnt family member 10A): score 0.50; ORPHANET; 0 papers
- LRP6 (LDL receptor related protein 6): score 0.43; ORPHANET; 1 papers
- WNT10B (Wnt family member 10B): score 0.42; ORPHANET; 1 papers
- EDARADD (EDAR associated via death domain): score 0.42; ORPHANET; 0 papers
- FGFR1 (fibroblast growth factor receptor 1): score 0.40; ORPHANET; 0 papers
- IRF6 (interferon regulatory factor 6): score 0.40; ORPHANET; 0 papers
- TGFA (transforming growth factor alpha): score 0.40; ORPHANET; 0 papers
- SUMO1 (small ubiquitin like modifier 1): score 0.40; ORPHANET; 0 papers

UMLS: C4082304
